Organism: Homo sapiens
Source: Harmonizome dataset PFOCR Pathway Figure Associations 2024
Set type: pathway
Association: protein-pathway associations extracted from figures in published literature
Measurement: association by literature curation

Genes (12):
CTNNB1 IGF1 TLR4 TGFBR3 ADAM8 SMAD2 SMAD3 IGF1R FGF23 EGR1 RHOA SMAD4

Gene list: PMC10151763__F1
Klotho’s impact on diabetic nephropathy and its emerging connection to diabetic retinopathy (Pathway Figure Optical Character Recognition, )
Study: PMC10151763
Link: https://pfocr.wikipathways.org/figures/PMC10151763__F1.html
